Organism: Homo sapiens
Source: ChEA3 tissue library, lymphatic
Content: genes co-expressed with the factor in samples of this tissue

Co-expressed genes (300):
UBE2F, ALKBH3, SELENOS, VPS45, P2RX4, TRIM21, ELOVL1, TBC1D31, EXOC2, EIPR1, TXK, HDAC8, STK26, TEX30, PYROXD2, UBE2L6, DOLPP1, PSEN2, RP11-468E2.4, PRMT2, KB-1396H2.2, INTS9, RP11-217O12.1, CEP83, SH2D1B,
ARHGAP9, KIT, GPR68, DCUN1D1, RP11-178C3.1, CDC42, POTEKP, RCBTB2, SF3A3P2, AK3P5, ABHD13, PSME1, NSL1, IFITM1, POGLUT2, RORC, PTGDR, SNX17, RP11-5N19.3, ABHD4, PPCDC, CACNA2D4, YWHAZ, TADA1, STN1,
TMIGD2, EMBP1, JAGN1, PRAM1, MUL1, RP11-295B17.6, RP11-452D12.1, MAPKAPK3, PTPN7, RIOX2, RTF2, RP11-599B13.6, PEX3, DHX35, SELPLG, PSMD10, S100A4, B9D2, IFITM2, CYB561D2, PDRG1, VAMP8, ZNF35, KLRB1, SMAP1,
NSMCE1, IFNL1, HOPX, TES, MYL12A, ATP5F1EP2, TRGC1, POLR2G, CRACR2A, ARMC7, RARG, MAT2B, ATXN10, EEF1A1P14, CATSPER1, STMP1, BIVM, OTUB1, FAM120B, ARHGAP15, AP000350.10, LIF, ZNF622, UEVLD, SLC25A35,
TYW1, KLRF2, GAB3, ELOVL6, TOR1AIP1, LST1, CALHM2, GLRX3, FIBP, TYROBP, MISO1, DYM, UBB, PPP2R5D, PRH1, ECD, KRT86, TRDC, SLC61A1, IL4I1, DCAF11, TDRKH, ANO7, RUNX2, BECN1,
ZNF764, ACTG1P21, SPCS2P4, SNAP29, BACC1, PPP1R9A, TRAFD1, GALE, SCYL3, CD164, ARPC2, SLC10A7, CLIC1, SLC35D1, PSME2P2, FSBP, MBIP, CFL1, RP4-742C19.12, HCFC2, SLC25A3, ZNF223, CAPN12, TMEM229B, USP39,
GIT2, MEI1, TRGV9, SLA, ZBTB16, RPA1, STYXL1, ALG8, NCR3, CALCOCO2, IPCEF1, CD300C, TOE1, DALRD3, TNFSF10, AHI1, AC096949.1, PDE6G, PIP4K2C, MRPL48, SIGLEC7, CAT, SNRPEP2, IL32, TSPYL4,
BST2, NDUFS8, CBLL1, EXOSC3P1, STK24P1, ID2, RPA2, KRT81, GOT2P3, MPZL3, TIAM1, SLC4A10, MTND5P2, ORMDL2, BCAS1, SCAMP3, INPP4B, TRMT61B, NCR2, RABIF, KRT83, ATP5PB, MPG, SELENOT, RPL23AP38,
IL2RG, TEC, SLC35F6, ZFP36L1, TMEM147, ATP8B4, RAP1B, ZNF16, OSTF1, ARL6IP5, PIGM, COMMD10, TOMM20P2, ZNF625-ZNF20, RP1-130H16.18, TTLL5, QNG1, ACTBP1, NCR1, SPICE1, PCIF1, COMMD8, TBC1D7, PAPSS1, VTA1,
BCCIP, SPDYE21, PRIMPOL, CD96, SMIM12, TTC31, TOR1A, NHERF1, ZC3H11B, B3GALT5, FARS2, POM121L14P, SRI, PYURF, BIN2, FCER1G, SUPT20H, RP11-705C15.2, LDAH, THYN1, NSMCE2, YWHAZP6, CD58, ATP23, PLEKHN1,
UBE3B, ATG5, HSPE1-MOB4, PSMB1, STAMBP, TSNAX, NAALADL1, RAP1GDS1, MRPS36P1, MFNG, SNX19P2, CD52, HSH2D, TAF1B, CSF2, LTA4H, SPN, VDAC3, KBTBD3, ARMC2, VBP1, APOBEC3H, CKLF, WDR83OS, ARHGEF6,
UCP2, TMEM234, MTCYBP3, CARD9, FTH1P24, OSM, PIM2, STARD3NL, ATP6AP2, C14orf119, RP11-420H19.3, SLC44A3, PBDC1, PCGF1, SKAP1, TMEM135, DAZAP2, CENPK, CROT, IL23R, PRELID2, ACTG1P14, ACTG1P11, ACTG1P2, ESYT1

Transcription factor: SMYD3 (SET and MYND domain containing 3)
